Organism: Homo sapiens
Source: DSigDB
Evidence: ChEMBL activity

Targets (1):
- KCNH2 (potassium voltage-gated channel subfamily H member 2): Inhibition 89.0 %

Compound: GNF-Pf-4478
